Organism: Saccharomyces cerevisiae S288C
Source: Gene Ontology annotations
Aspect: biological process
Evidence codes: IMP mutant phenotype

Genes annotated directly (2):
- CDC28 (cyclin-dependent serine/threonine-protein kinase CDC28): involved in, IMP PMID:19699692
- SPP382 (mRNA splicing protein SPP382): involved in, IMP PMID:17389648

GO term: negative regulation of double-strand break repair via nonhomologous end joining
Any process that stops, prevents or reduces the frequency, rate or extent of double-strand break repair via nonhomologous end joining.
Identifier: GO:2001033
Synonyms: negative regulation of NHEJ
Parent terms: is a negative regulation of double-strand break repair; is a regulation of double-strand break repair via nonhomologous end joining
Regulates: negatively regulates double-strand break repair via nonhomologous end joining
